Monocytes
Homo sapiens, xCell

Signature 1 from BLUEPRINT (10):
- ASGR2 (asialoglycoprotein receptor 2)
- CCR2 (C-C motif chemokine receptor 2)
- CD300C (CD300c molecule)
- CFP (complement factor properdin)
- FCN1 (ficolin 1)
- LILRA1 (leukocyte immunoglobulin like receptor A1)
- LILRA5 (leukocyte immunoglobulin like receptor A5)
- MS4A6A (membrane spanning 4-domains A6A)
- RNASE2 (ribonuclease A family member 2)
- TLR7 (toll like receptor 7)

Signature 2 from BLUEPRINT (17):
- AIF1 (allograft inflammatory factor 1)
- ASGR2 (asialoglycoprotein receptor 2)
- CCR2 (C-C motif chemokine receptor 2)
- CD101 (CD101 molecule)
- CD163 (CD163 molecule)
- CFP (complement factor properdin)
- CLEC5A (C-type lectin domain containing 5A)
- CYBB (cytochrome b-245 beta chain)
- FBXL5 (F-box and leucine rich repeat protein 5)
- FCAR (Fc alpha receptor)
- FCN1 (ficolin 1)
- KCNMB1 (potassium calcium-activated channel subfamily M regulatory beta subunit 1)
- MEFV (MEFV innate immunity regulator, pyrin)
- MNDA (myeloid cell nuclear differentiation antigen)
- RETN (resistin)
- S100A12 (S100 calcium binding protein A12)
- TREM1 (triggering receptor expressed on myeloid cells 1)

Signature 3 from BLUEPRINT (12):
LILRB2, PADI4, CSF3R, RNASE2, CFP, ASGR2, FCN1, S100A12, MS4A6A, F13A1, CD93, P2RY13

Signature 1 from FANTOM (80):
- ACAP2 (ArfGAP with coiled-coil, ankyrin repeat and PH domains 2)
- AIF1 (allograft inflammatory factor 1)
- APAF1 (apoptotic peptidase activating factor 1)
- ARNT (aryl hydrocarbon receptor nuclear translocator)
- ASGR2 (asialoglycoprotein receptor 2)
- ATP6V0D1 (ATPase H+ transporting V0 subunit d1)
- BEST1 (bestrophin 1)
- C3AR1 (complement C3a receptor 1)
- CALCOCO2 (calcium binding and coiled-coil domain 2)
- CAMKK2 (calcium/calmodulin dependent protein kinase kinase 2)
- CASP5 (caspase 5)
- CCR2 (C-C motif chemokine receptor 2)
- CD101 (CD101 molecule)
- CD163 (CD163 molecule)
- CD300C (CD300c molecule)
- CD33 (CD33 molecule)
- CFP (complement factor properdin)
- CLEC4E (C-type lectin domain family 4 member E)
- CLEC5A (C-type lectin domain containing 5A)
- COMMD9 (COMM domain containing 9)
- CSF1R (colony stimulating factor 1 receptor)
- CSF3R (colony stimulating factor 3 receptor)
- CYBB (cytochrome b-245 beta chain)
- DENND1A (DENN domain containing 1A)
- DPEP2 (dipeptidase 2)
- EIF4E2 (eukaryotic translation initiation factor 4E family member 2)
- FBXL5 (F-box and leucine rich repeat protein 5)
- FCAR (Fc alpha receptor)
- FCN1 (ficolin 1)
- FGL2 (fibrinogen like 2)
- FPR2 (formyl peptide receptor 2)
- GABARAP (GABA type A receptor-associated protein)
- HCK (HCK proto-oncogene, Src family tyrosine kinase)
- HK3 (hexokinase 3)
- HRH2 (histamine receptor H2)
- HSPA6 (heat shock protein family A (Hsp70) member 6)
- IL17RA (interleukin 17 receptor A)
- IQGAP1 (IQ motif containing GTPase activating protein 1)
- KCNMB1 (potassium calcium-activated channel subfamily M regulatory beta subunit 1)
- LILRA1 (leukocyte immunoglobulin like receptor A1)
- LILRA2 (leukocyte immunoglobulin like receptor A2)
- LILRA5 (leukocyte immunoglobulin like receptor A5)
- LILRB1 (leukocyte immunoglobulin like receptor B1)
- LILRB2 (leukocyte immunoglobulin like receptor B2)
- LILRB3 (leukocyte immunoglobulin like receptor B3)
- LST1 (leukocyte specific transcript 1)
- MAP3K3 (mitogen-activated protein kinase kinase kinase 3)
- MEFV (MEFV innate immunity regulator, pyrin)
- METTL9 (methyltransferase 9, His-X-His N1(pi)-histidine)
- MNDA (myeloid cell nuclear differentiation antigen)
- MS4A6A (membrane spanning 4-domains A6A)
- MYO1F (myosin IF)
- NUP214 (nucleoporin 214)
- OSBPL11 (oxysterol binding protein like 11)
- P2RY13 (purinergic receptor P2Y13)
- PHKG2 (phosphorylase kinase catalytic subunit gamma 2)
- PILRA (paired immunoglobin like type 2 receptor alpha)
- PTGIR (prostaglandin I2 receptor)
- RARA (retinoic acid receptor alpha)
- RETN (resistin)
- RHOA (ras homolog family member A)
- RHOG (ras homolog family member G)
- RHOT1 (ras homolog family member T1)
- RIN2 (Ras and Rab interactor 2)
- RPGRIP1 (RPGR interacting protein 1)
- RPH3A (rabphilin 3A)
- S100A12 (S100 calcium binding protein A12)
- TGOLN2 (trans-golgi network protein 2)
- TLR7 (toll like receptor 7)
- TLR8 (toll like receptor 8)
- TMEM127 (transmembrane protein 127)
- TMEM9B (TMEM9 domain family member B)
- TNFRSF8 (TNF receptor superfamily member 8)
- TREM1 (triggering receptor expressed on myeloid cells 1)
- TREX1 (three prime repair exonuclease 1)
- TYROBP (transmembrane immune signaling adaptor TYROBP)
- UBE2D1 (ubiquitin conjugating enzyme E2 D1)
- UPK3A (uroplakin 3A)
- VASP (vasodilator stimulated phosphoprotein)
- VENTX (VENT homeobox)

Signature 2 from FANTOM (179):
ABCB7, ACAP2, AGFG1, AHNAK, AIF1, AKAP13, ANKS1A, ANXA1, ARF5, ASGR2, ATG3, BEST1, BPI, BTAF1, BTK, C3AR1, CALCOCO2, CAMKK2, CAPN2, CAPN3, CAPNS1, CARS2, CAST, CCR2, CD101,
CD163, CD300C, CD33, CD4, CD93, CEACAM4, CEPT1, CERT1, CFP, CLEC10A, CLEC3B, CLEC4A, CLEC4E, COMMD9, COQ2, CSF1R, CSF3R, CTBP2, CX3CR1, CXCR2, CYBB, DENND1A, DHX57, DHX8, DNAJC13,
DOK2, DOK3, DPEP2, EIF4E2, F13A1, FAM32A, FBXL5, FBXO11, FCAR, FCER1G, FCN1, FGR, FOLR2, FPR2, GABARAP, GIT2, HADHA, HCK, HDHD5, HIPK1, HK3, HSPA6, IL10RA, IL17RA, IMPDH1,
KCNMB1, KDM6B, KLHL18, LILRA1, LILRA2, LILRA5, LILRB1, LILRB2, LILRB3, LST1, LTBR, LY86, LYL1, MACROH2A1, MAN2C1, MAP3K11, MAP3K3, MAPK14, MARCO, MARK3, MBOAT7, MED13L, METTL9, MNDA, MNT,
MS4A6A, MTMR14, MTMR3, MYO1F, NCF4, NCOA4, NDST2, NEK4, NKIRAS2, NPLOC4, NSFL1C, NUBP1, NUP214, OGFR, P2RY13, PADI4, PANK2, PCTP, PGLS, PIAS1, PILRA, PLP2, PPM1F, PPP1CB, PRKACA,
PSTPIP1, PTEN, PTGIR, PTPN18, QKI, RARA, RBM41, RETN, RGS19, RHOT1, RIN2, RNASE2, RPH3A, RTN3, S100A10, S100A12, S100A6, SEC11A, SETX, SH3BP2, SIGLEC9, SIK3, SIN3B, SLC11A1, SLC38A10,
SNX17, SPEN, SPG11, STAB1, STRN4, STX12, SUN1, TASL, TLR7, TLR8, TMBIM4, TMEM11, TPD52L2, TREM1, TREX1, TSEN34, TSPO, UBE2D1, UBR2, UBXN2B, USP15, USP4, VENTX, WAS, WASHC4,
WDR11, WWP2, YTHDF3, ZDHHC3

Signature 3 from FANTOM (163):
TSPO, CD93, CTBP2, CAPN3, CAST, METTL9, RNASE2, RTN3, RARA, NKIRAS2, ZMYM4, ABCB7, MAPK14, PLP2, FPR2, LILRB1, RBM41, S100A6, PPM1F, MAP3K11, AIF1, TSEN34, SPG11, ARF5, SH3BP2,
FGR, MACROH2A1, UBE2D1, MTMR14, MAP3K3, SIGLEC9, HSPA6, LILRB2, DNAJC13, CAMKK2, PILRA, PTPN18, BEST1, WWP2, LTBR, PANK2, CD300C, ANKS1A, PSTPIP1, DOK3, HDHD5, LY86, KDM6B, CARS2, RIN2,
SIN3B, LILRB3, HK3, TLR7, NDST2, DPEP2, SIK3, MYO1F, DOK2, PADI4, LYL1, CLEC10A, FBXO11, CYBB, CALCOCO2, COMMD9, MAN2C1, TREX1, KCNMB1, MBOAT7, CLEC3B, WASHC4, FCN1, PPP1CB, C3AR1,
AHNAK, LILRA2, USP4, F13A1, ASGR2, NUP214, PGLS, USP48, NSFL1C, STAB1, LILRA5, ATG3, MARCO, DENND1A, GABARAP, PCTP, BTAF1, P2RY13, MARK3, KLHL18, SUN1, CD33, GIT2, LILRA1, COQ2,
FAM32A, CX3CR1, PIKFYVE, MNT, AKAP13, CAPN2, SLC38A10, NPLOC4, CSF3R, OGFR, S100A12, HCK, SEC11A, FCER1G, WDR11, BTK, EIF4E2, DHX8, WAS, CD163, MS4A6A, CUL5, CSF1R, SNX17, USP15,
TMEM11, ACAP2, CLEC4A, TLR8, RETN, STX12, VENTX, CFP, ANXA1, S100A10, PIAS1, FCAR, CD101, TREM1, IMPDH1, SPEN, MTMR3, RHOT1, CCR2, HIPK1, CEACAM4, LST1, RPH3A, BPI, JMJD1C,
TPD52L2, IL10RA, CAPNS1, PTEN, FBXL5, STRN4, PRKACA, NCOA4, AGFG1, CD4, MNDA, DHX57, RGS19

Signature 1 from HPCA (19):
ARL8B, CD244, CFP, CLEC5A, CSNK1A1, EIF1B, FCN1, FGR, FKBP15, FNDC3A, HUS1, LILRB2, LRRFIP1, NUBP1, PNP, RETN, RPS6KC1, SH3BP2, SRC

Signature 2 from HPCA (15):
- ARL8B (ARF like GTPase 8B)
- CASP5 (caspase 5)
- CD48 (CD48 molecule)
- CFP (complement factor properdin)
- CLEC5A (C-type lectin domain containing 5A)
- CSNK1A1 (casein kinase 1 alpha 1)
- FCN1 (ficolin 1)
- FGR (FGR proto-oncogene, Src family tyrosine kinase)
- FKBP15 (FKBP prolyl isomerase family member 15)
- FPR2 (formyl peptide receptor 2)
- LILRA1 (leukocyte immunoglobulin like receptor A1)
- MEFV (MEFV innate immunity regulator, pyrin)
- PNP (purine nucleoside phosphorylase)
- RETN (resistin)
- SIGLEC9 (sialic acid binding Ig like lectin 9)

Signature 3 from HPCA (134):
ADIPOR1, AGFG1, AKAP13, AKAP8, AP1G1, APBB3, ASGR2, AZIN1, BCL10, BCL2L11, BNIP2, CASP5, CBX6, CD101, CD1E, CD300C, CD33, CD93, CDC40, CDK9, CFP, CLEC10A, CLEC1A, CLEC4A, CLEC4E,
CLEC5A, CLIP1, CSF1R, CYSLTR2, DCTN4, DDX21, DDX3X, DENND1A, DHX8, DLG4, DNAH17, ELL, ETF1, ETV3, EWSR1, FBXL5, FCAR, FCN1, FGL2, FOLR2, FOLR3, FPR2, GALNT3, GGA1, GNA13,
GNMT, GPR162, GPR183, GRPEL1, HIF1A, HNRNPU, IQSEC2, JMJD6, KCNC3, KCNMB1, KSR1, LILRA1, LILRA5, LILRB1, LILRB2, LMTK1, MAP2K1, MAP3K2, MAPK6, MEFV, METTL9, MIOS, MMP17, MPHOSPH6, MS4A6A,
MTF1, MTHFR, MTMR14, NDST2, OGFR, OSM, P2RY13, PDE6H, PGGT1B, PGLS, PHLDA2, PLAA, PLD2, PLEK, POU2F2, PPM1A, PRKACA, PTCH2, PTGIR, PTP4A2, QKI, RAB5A, RABGEF1, REEP4, RELA,
RIOK3, RLIM, S100A10, S100A12, SAMSN1, SAR1A, SERP1, SH3BP2, SLC11A1, SLC38A12, SOCS3, STAB1, STIMATE, STRN4, STX5, SUPT6H, TBK1, TNFRSF8, TREM1, TREX1, TSPO, TTLL4, UBE2D1, UPK3A, USP8,
VENTX, VNN3P, WTAP, YTHDF3, ZBTB7A, ZFC3H1, ZNF668, ZNF710, ZNF787

Signature 1 from IRIS (18):
ASGR2 CFP FBXL5 FCAR FCN1 FOLR2 HIC1 LILRA5 MEFV MS4A6A RABGEF1 S100A12 SAMSN1 SLC11A1 TNFRSF8 TREM1 VENTX VNN3P

Signature 2 from IRIS (10):
FCN1 MS4A6A UPK3A LILRA5 TREM1 S100A12 FCAR VENTX VNN3P ASGR2

Signature 3 from IRIS (35):
- STAB1 (stabilin 1)
- MS4A6A (membrane spanning 4-domains A6A)
- RIOK3 (RIO kinase 3)
- CLEC5A (C-type lectin domain containing 5A)
- MEFV (MEFV innate immunity regulator, pyrin)
- DENND1A (DENN domain containing 1A)
- P2RY13 (purinergic receptor P2Y13)
- ASGR2 (asialoglycoprotein receptor 2)
- FCAR (Fc alpha receptor)
- METTL9 (methyltransferase 9, His-X-His N1(pi)-histidine)
- OSM (oncostatin M)
- FCN1 (ficolin 1)
- TNFRSF8 (TNF receptor superfamily member 8)
- PTGIR (prostaglandin I2 receptor)
- VNN3P (vanin 3, pseudogene)
- HIC1 (HIC ZBTB transcriptional repressor 1)
- PADI4 (peptidyl arginine deiminase 4)
- LILRA5 (leukocyte immunoglobulin like receptor A5)
- SAMSN1 (SAM domain, SH3 domain and nuclear localization signals 1)
- TREM1 (triggering receptor expressed on myeloid cells 1)
- RABGEF1 (RAB guanine nucleotide exchange factor 1)
- GNA13 (G protein subunit alpha 13)
- SOCS3 (suppressor of cytokine signaling 3)
- CASP5 (caspase 5)
- S100A12 (S100 calcium binding protein A12)
- VENTX (VENT homeobox)
- FBXL5 (F-box and leucine rich repeat protein 5)
- FOLR2 (folate receptor beta)
- MMP17 (matrix metallopeptidase 17)
- SEMA6B (semaphorin 6B)
- UPK3A (uroplakin 3A)
- HIF1A (hypoxia inducible factor 1 subunit alpha)
- CFP (complement factor properdin)
- SLC11A1 (solute carrier family 11 member 1)
- FGL2 (fibrinogen like 2)

Signature 1 from NOVERSHTERN (91):
- MNDA (myeloid cell nuclear differentiation antigen)
- AIF1 (allograft inflammatory factor 1)
- CAPN3 (calpain 3)
- MYO1F (myosin IF)
- LILRB3 (leukocyte immunoglobulin like receptor B3)
- USP15 (ubiquitin specific peptidase 15)
- MARCO (macrophage receptor with collagenous structure)
- CD101 (CD101 molecule)
- FGR (FGR proto-oncogene, Src family tyrosine kinase)
- ANXA1 (annexin A1)
- RHOT1 (ras homolog family member T1)
- CFP (complement factor properdin)
- NUP214 (nucleoporin 214)
- CX3CR1 (C-X3-C motif chemokine receptor 1)
- METTL9 (methyltransferase 9, His-X-His N1(pi)-histidine)
- S100A12 (S100 calcium binding protein A12)
- LTBR (lymphotoxin beta receptor)
- FCN1 (ficolin 1)
- DPEP2 (dipeptidase 2)
- NCF4 (neutrophil cytosolic factor 4)
- TLR7 (toll like receptor 7)
- ASGR2 (asialoglycoprotein receptor 2)
- BTK (Bruton tyrosine kinase)
- PILRA (paired immunoglobin like type 2 receptor alpha)
- CLEC3B (C-type lectin domain family 3 member B)
- UBE2D1 (ubiquitin conjugating enzyme E2 D1)
- PLP2 (proteolipid protein 2)
- CD4 (CD4 molecule)
- CYBB (cytochrome b-245 beta chain)
- CCR2 (C-C motif chemokine receptor 2)
- COMMD9 (COMM domain containing 9)
- PTEN (phosphatase and tensin homolog)
- NEK4 (NIMA related kinase 4)
- PADI4 (peptidyl arginine deiminase 4)
- LILRA2 (leukocyte immunoglobulin like receptor A2)
- CAST (calpastatin)
- RGS19 (regulator of G protein signaling 19)
- GIT2 (GIT ArfGAP 2)
- LILRB2 (leukocyte immunoglobulin like receptor B2)
- STAB1 (stabilin 1)
- PGLS (6-phosphogluconolactonase)
- ATG3 (autophagy related 3)
- KCNMB1 (potassium calcium-activated channel subfamily M regulatory beta subunit 1)
- TSEN34 (tRNA splicing endonuclease subunit 34)
- COQ2 (coenzyme Q2, polyprenyltransferase)
- FCER1A (Fc epsilon receptor Ia)
- DOK2 (docking protein 2)
- CD163 (CD163 molecule)
- CD93 (CD93 molecule)
- C3AR1 (complement C3a receptor 1)
- PPM1F (protein phosphatase, Mg2+/Mn2+ dependent 1F)
- CARS2 (cysteinyl-tRNA synthetase 2, mitochondrial)
- LILRB1 (leukocyte immunoglobulin like receptor B1)
- FPR2 (formyl peptide receptor 2)
- TREM1 (triggering receptor expressed on myeloid cells 1)
- CEACAM4 (CEA cell adhesion molecule 4)
- CLEC4A (C-type lectin domain family 4 member A)
- LST1 (leukocyte specific transcript 1)
- RNASE2 (ribonuclease A family member 2)
- FBXL5 (F-box and leucine rich repeat protein 5)
- CXCR2 (C-X-C motif chemokine receptor 2)
- HSPA6 (heat shock protein family A (Hsp70) member 6)
- HCK (HCK proto-oncogene, Src family tyrosine kinase)
- CLEC10A (C-type lectin domain containing 10A)
- CSF3R (colony stimulating factor 3 receptor)
- UBXN2B (UBX domain protein 2B)
- P2RY13 (purinergic receptor P2Y13)
- AHNAK (AHNAK nucleoprotein)
- CTBP2 (C-terminal binding protein 2)
- RETN (resistin)
- TSPO (translocator protein)
- LYL1 (LYL1 basic helix-loop-helix family member)
- PCTP (phosphatidylcholine transfer protein)
- CD300C (CD300c molecule)
- PSTPIP1 (proline-serine-threonine phosphatase interacting protein 1)
- LILRA5 (leukocyte immunoglobulin like receptor A5)
- PTPN18 (protein tyrosine phosphatase non-receptor type 18)
- MS4A6A (membrane spanning 4-domains A6A)
- MS4A4A (membrane spanning 4-domains A4A)
- ANKS1A (ankyrin repeat and sterile alpha motif domain containing 1A)
- LILRA1 (leukocyte immunoglobulin like receptor A1)
- HK3 (hexokinase 3)
- LY86 (lymphocyte antigen 86)
- BPI (bactericidal permeability increasing protein)
- ACAP2 (ArfGAP with coiled-coil, ankyrin repeat and PH domains 2)
- MAPK14 (mitogen-activated protein kinase 14)
- FCAR (Fc alpha receptor)
- CD33 (CD33 molecule)
- RTN3 (reticulon 3)
- TLR8 (toll like receptor 8)
- F13A1 (coagulation factor XIII A chain)

Signature 2 from NOVERSHTERN (14):
- MEFV (MEFV innate immunity regulator, pyrin)
- VNN3P (vanin 3, pseudogene)
- CFP (complement factor properdin)
- ASGR2 (asialoglycoprotein receptor 2)
- UPK3A (uroplakin 3A)
- TREM1 (triggering receptor expressed on myeloid cells 1)
- S100A12 (S100 calcium binding protein A12)
- FCN1 (ficolin 1)
- MS4A6A (membrane spanning 4-domains A6A)
- FOLR2 (folate receptor beta)
- FCAR (Fc alpha receptor)
- VENTX (VENT homeobox)
- SLC11A1 (solute carrier family 11 member 1)
- FBXL5 (F-box and leucine rich repeat protein 5)

Signature 3 from NOVERSHTERN (13):
- ASGR2 (asialoglycoprotein receptor 2)
- CFP (complement factor properdin)
- FCAR (Fc alpha receptor)
- FCN1 (ficolin 1)
- FOLR2 (folate receptor beta)
- MEFV (MEFV innate immunity regulator, pyrin)
- MS4A6A (membrane spanning 4-domains A6A)
- S100A12 (S100 calcium binding protein A12)
- SLC11A1 (solute carrier family 11 member 1)
- TREM1 (triggering receptor expressed on myeloid cells 1)
- UPK3A (uroplakin 3A)
- VENTX (VENT homeobox)
- VNN3P (vanin 3, pseudogene)
